Gene list: T52-Hippocampus Male 4W
Species: Rattus norvegicus
Database: Enrichr library MoTrPAC 2023
Set type: genes responding to endurance training in rat tissues
Resource: https://motrpac-data.org/

Up-regulated or higher (7):
- Akr1b10 (aldo-keto reductase family 1 member B10)
- Brms1 (BRMS1, transcriptional repressor and anoikis regulator)
- Glycam1 (glycosylation dependent cell adhesion molecule 1)
- Map2k3 (mitogen activated protein kinase kinase 3)
- RF00017
- Rnf113a1 (ring finger protein 113A1)
- Rsph4a (radial spoke head component 4A)

Down-regulated or lower (10):
- AC129815.1
- Cngb3 (cyclic nucleotide gated channel subunit beta 3)
- Gngt1 (G protein subunit gamma transducin 1)
- Gstm5 (glutathione S-transferase, mu 5)
- Isl2 (ISL LIM homeobox 2)
- Lrit1 (leucine-rich repeat, Ig-like and transmembrane domains 1)
- Mmp11 (matrix metallopeptidase 11)
- Sag (S-antigen visual arrestin)
- Tph1 (tryptophan hydroxylase 1)
- Trpm1 (transient receptor potential cation channel, subfamily M, member 1)
